Organism: Homo sapiens
Source: Enrichr library Rare Diseases GeneRIF Gene Lists
Set type: genes associated with a disease
Resource: https://www.ncbi.nlm.nih.gov/gene/about-generif

Genes (21):
BAX, BCL2, BRAF, CCND1, CDH1, CTNNB1, DHFR, EGFR, ERCC1, FPGS, GGH, KRAS, MIR4728, MLH1, MMP7, MSH2, PMS2, PTGS2, TOP1, TYMP, VEGFA

Set: Rectosigmoid neoplasm
